# Csf2rb

Organism: Mus musculus
Source: miEAA, miRTarBase mature

microRNAs (7):
- mmu-miR-3473b
- mmu-miR-759
- mmu-miR-5125
- mmu-miR-292a-5p
- mmu-miR-3110-5p
- mmu-miR-290a-5p
- mmu-miR-378a-3p
